Organism: Homo sapiens
Source: ChEA3 tissue library, circulatory
Content: genes co-expressed with the factor in samples of this tissue

Co-expressed genes (300):
PPFIA2, CCDC102B, GEM, TRMT13, FCGR2B, ZNF846, HAAO, HTRA4, PTPRO, ZMYM5, SULT1C2, SLN, ALG13, MTND5P2, RCSD1, N4BP2L1, ZBTB43, C1orf162, CENPC, HLA-DPB2, RRN3P1, CARINH, RP11-705C15.2, NPL, VNN1,
HLA-DQB2, SEMA5B, ANKRD10, ASAH1, KAT2B, ZNF630, GGTA1P, MTCO2P19, CLLU1, LCP2, PLA2G7, CMKLR1, NSUN4, CREBRF, CCDC66, LYST, ECRG4, MS4A4A, ZNF44, ADAP2, TMIGD2, KMO, HK3, PLXNC1, ERO1B,
SETDB2, UBASH3A, HECTD2, SMIM8, ZNF800, HLA-DMB, ZBTB21, IL10RA, RABGAP1L, GUCY1B1, NSUN6, MMP7, OMD, CASKP1, PDE8B, ZNF546, TBXAS1, ATF7IP, TEX9, CLK4, ADAMDEC1, RNF13, IGSF6, FAM151B, C21orf91,
IL6R, CDC73, ADCY10P1, NDUFAF6, NCF2, RAD51B, DDX59, CLEC4E, RNASE6, CCDC82, ACYP2, SNRPGP14, LAMTOR3, CAPN3, FAM13B, SPEF2, RCOR3, CCN3, XAF1, PIGP, LAMTOR5P1, SRGAP3, KLF8, SLC22A1, EPC1,
DNM3, CD84, CEP95, ZNF506, SOD2, C4orf33, MTCO2P11, ZEB2, OR51E1, C1QB, CDKL5, CYP4F12, BBIP1, CYB5R4, SCML1, HLA-L, NPM1P43, CCDC30, MRPS10P1, CCL18, LILRB4, LAD1, MAGI2, REL, C1QA,
TMIGD3, MTND6P32, LGALSL, RP11-3J10.7, RP11-346E8.1, ZNF154, MUC20, PLBD1, ARHGEF9, RP11-404F10.6, MKNK1, NKAPP1, CD300LF, ADGRE2, ANO1, ZNF529, ZNF567, MAOB, INO80D, RP11-49G2.4, FAM13C, FSD1L, AC159540.14, STK3, TVP23C,
AEBP2, GNRHR2, CNKSR3, MITF, RORA, ATAD2B, PPP2R2B, ZNF852, SSBP2, ZNF675, CCR2, EVI2B, RP11-802O23.4, LILRA4, THEMIS, GABRR1, MPEG1, ZNF708, SIGLEC12, ANKRD20A8P, TNFRSF9, SLFN12L, TUT4, CTSS, TRGJ1,
TRGJ2, MYO1F, PLXDC2, LY9, RP3-468K18.5, GPATCH2L, SOX5, P2RX7, ZNF471, ZNF615, JAKMIP1, SPINK9, RP11-65B23.3, TDO2, SLC38A6, HEATR9, CD53, RASGRP1, ZNF280D, GNLY, EFCAB13, KAT6B, HES5, ZNF548, C19orf84,
CD302, JAK2, NCF4, N4BP2L2, ZNF844, ACAP1, GPR82, UBN2, CCDC171, ASH1L, DNAI2, TTC34, AL354822.1, SLAMF6, SCAF11, CLN5, AC074367.1, CNOT4, SGK3, CDC50B, GPR34, CCDC152, ZFYVE16, MTCYBP4, MTND6P18,
INPP4B, CFLAR, KANSL1L, DLG2, ZNF383, P2RY13, TSLP, FGF13, FMO2, AC079199.2, CSF2, RNASE2, SPP1, SSTR2, IFRD1, ECM2, MAF, CCSER1, ZNF644, ZNF37A, RYBP, RP11-419L20.2, TRBV3-2, VNN3P, PGM5P2,
ZNF136, SYK, ANKRD36C, RPL21P32, CCL3L1, STK33, RCAN2, OR7D2, TRIM36, TPH2, ZNF518A, DPYS, SPATA6L, ITGA1, RNPC3, ARHGAP15, ZNRF2, ZNF224, ANKRD12, SHC4, RBM33, KLRF1, SCIMP, LDLRAD4, PPP1R12B,
ZBTB20, MAP3K8, SHPRH, GRIA1, CD74, SLC1A3, LRRC37B, TIGD1, MTND6P15, MFSD6L, RPAP2, RASEF, SLC4A10, RP11-16E23.4, CAMP, RP11-1217F2.17, CYP7B1, RP11-134E15.2, TYW5, RP11-686D22.10, CLIC2, PPM1L, BAZ2B, DPY19L2P2, SECISBP2

Transcription factor: ZNF781 (zinc finger protein 781 (pseudogene))
